Organism: Homo sapiens
Source: miEAA, miRTarBase mature

microRNAs (18):
hsa-miR-146a-3p hsa-miR-4329 hsa-miR-301a-5p hsa-miR-410-3p hsa-miR-3163 hsa-miR-6761-5p hsa-miR-4251 hsa-miR-4484 hsa-miR-548an hsa-miR-3191-5p hsa-miR-4693-3p hsa-miR-5011-5p hsa-miR-4653-5p hsa-miR-5571-5p hsa-miR-301b-5p hsa-miR-190a-3p hsa-miR-6768-3p hsa-miR-3921

microRNA set: APIP
